Organism: Bos taurus
Source: Gene Ontology annotations
Aspect: cellular component
Evidence codes: IBA biological aspect of ancestor; IEA electronic annotation

Genes annotated directly (1):
- TNP1 (transition protein 1): is active in, IBA

Genes annotated directly: located in, IEA (5):
REC8 TCFL5 ACTL7A TRIP13 ACTRT3

GO term: male germ cell nucleus
The nucleus of a male germ cell, a reproductive cell in males.
Identifier: GO:0001673
Synonyms: male germ-cell nucleus
Parent terms: is a germ cell nucleus
